dorsal closure, amnioserosa morphology change
Drosophila melanogaster, Gene Ontology annotations

The changes that occur during dorsal closure of the shape and structure of the amnioserosa, an epithelium that occupies the dorsal side of the embryo.

Identifier: GO:0046664
Parent terms: is a embryonic morphogenesis; is a tissue morphogenesis; part of dorsal closure
Aspect: biological process
Evidence codes: IGI genetic interaction; IMP mutant phenotype

Genes annotated directly (11):
- Rab11 (Rab11): involved in, IMP PMID:21533196
- Rab5 (Rab5): involved in, IMP PMID:21533196
- Ack-like (Activated Cdc42 kinase-like): involved in, IGI with Ack PMID:18816840
- tkv (thickveins): involved in, IMP PMID:18816840
- Rac1 (Rac1): involved in, IMP PMID:11973353
- FER (FER tyrosine kinase): involved in, IMP PMID:16831834
- crb (crumbs): involved in, IMP PMID:11973353
- zip (zipper): involved in, IMP PMID:16360683
- Ack (Activated Cdc42 kinase): involved in, IGI with Ack-like PMID:18816840
- alpha-Cat (alpha Catenin): involved in, IMP PMID:27831494
- Sac1 (Sac1 phosphatase): involved in, IMP PMID:14588244

Shown not to apply (3):
- Cdc42 (Cell division cycle 42): involved in, IMP PMID:11973353
- Ras85D (Ras oncogene at 85D): involved in, IMP PMID:11973353
- Rho1 (Rho1): involved in, IMP PMID:11973353
